# Waardenburg syndrome type 3

Organism: Homo sapiens
Source: Orphanet rare diseases and associated genes

A very rare subtype of Waardenburg syndrome (WS) that is characterized by limb anomalies in association with congenital hearing loss, minor defects in structures arising from neural crest, resulting in pigmentation anomalies of eyes, hair, and skin.

Associated genes (1):
- PAX3 (paired box 3): disease-causing germline mutation(s), PMID:8447316 PMID:7726174 PMID:12949970

Identifier: ORPHA:896
Parent terms: is a Syndromic telecanthus; is a Waardenburg syndrome
